Disease: Loeys-Dietz syndrome 3
Species: Drosophila melanogaster
Database: Alliance of Genome Resources disease annotations
Description: A Loeys-Dietz syndrome that has material basis in heterozygous mutation in the SMAD3 gene on chromosome 15q.
Identifier: DOID:0070237
Synonyms: ANEURYSM-OSTEOARTHRITIS SYNDROME; aneurysms-osteoarthritis syndrome; LDS1C; LDS3; LOEYS-DIETZ SYNDROME, TYPE 1C; Loeys-Dietz syndrome with osteoarthritis
Parent terms: is a Loeys-Dietz syndrome
Evidence codes: IEA electronic annotation

Associated genes (1):
- Smox (Smad on X): implicated via orthology, IEA based on SMAD3 (Hsa)
